Organism: Homo sapiens
Source: Enrichr library Elsevier Pathway Collection
Set type: genes taking part in a curated pathway
Resource: http://www.transgene.ru/disease-pathways/

Genes (12):
PDPK1, ITPR1, GNAQ, TAC1, GNAS, MPO, CXCL8, IL6, TNF, AKT1, TACR1, NFKBIA

Set: TACR1 -> TNF/IL6/IL8 Production
